spermatogenic failure 95
Drosophila melanogaster, Alliance of Genome Resources disease annotations

A spermatogenic failure characterized by multiple morphologic abnormalities of the sperm flagella and markedly reduced progressive sperm motility that has material basis in homozygous mutation in the CFAP57 gene on chromosome 1p34.2.

Identifier: DOID:0070594
Synonyms: CFAP57-RELATED DISORDER; SPGF95
Parent terms: is a autosomal recessive disease; is a spermatogenic failure
Evidence codes: IEA electronic annotation

Associated genes (1):
- tous (testes of unusual size): implicated via orthology, IEA based on CFAP57 (Hsa)
